Organism: Macaca mulatta
Source: Gene Ontology annotations
Aspect: molecular function
Evidence codes: IBA biological aspect of ancestor; IEA electronic annotation

Genes annotated directly (7):
- ANO1 (anoctamin 1): enables, IBA; IEA
- CLCA1: enables, IEA; IBA
- CLCA4: enables, IBA; IEA
- LOC715292: enables, IBA; IEA
- TTYH1 (tweety family member 1): enables, IBA
- TTYH2 (tweety family member 2): enables, IBA
- TTYH3 (tweety family member 3): enables, IEA; IBA

Genes annotated directly: enables, IEA (10):
ANO10, ANO4, ANO5, ANO6, ANO8, BEST1, BEST3, BEST4, CLCA2, LOC100425888

GO term: intracellularly calcium-gated chloride channel activity
Enables the transmembrane transfer of chloride by a channel that opens in response to stimulus by a calcium ion or ions. Transport by a channel involves catalysis of facilitated diffusion of a solute (by an energy-independent process) involving passage through a transmembrane aqueous pore or channel, without evidence for a carrier-mediated mechanism.
Identifier: GO:0005229
Synonyms: intracellular calcium activated chloride channel activity
Parent terms: is a chloride channel activity; is a ligand-gated monoatomic anion channel activity; is a intracellularly calcium-gated channel activity
